Organism: Homo sapiens
Source: miEAA, NPInter precursor

microRNAs (3):
- hsa-mir-32
- hsa-mir-411
- hsa-mir-24-1

microRNA set: JPX
